# P00014 Cholesterol biosynthesis

Organism: Mus musculus
Source: miEAA, miRWalk Pathways mature

microRNAs (3):
- mmu-miR-124-3p
- mmu-miR-136-5p
- mmu-miR-297a-5p
